Organism: Homo sapiens
Source: SMPDB, Enrichment Map gene sets

Genes (2):
DCT, TYR

Pathway: Eumelanin Biosynthesis
Identifier: SMP0121124
